endothelium development
Mus musculus, Gene Ontology annotations

The process whose specific outcome is the progression of an endothelium over time, from its formation to the mature structure. Endothelium refers to the layer of cells lining blood vessels, lymphatics, the heart, and serous cavities, and is derived from bone marrow or mesoderm. Corneal endothelium is a special case, derived from neural crest cells.

Identifier: GO:0003158
Parent terms: is a epithelium development
Child terms with annotated genes: morphogenesis of an endothelium (15); endothelial cell differentiation (92); glomerular endothelium development (6)
Aspect: biological process
Evidence codes: IEA electronic annotation; IMP mutant phenotype; NAS non-traceable author statement

Genes annotated directly (10):
- Abcc1 (ATP-binding cassette, sub-family C member 1): acts upstream of or within, IMP (occurs in aorta) PMID:18506003
- Bloc1s6 (biogenesis of lysosomal organelles complex-1, subunit 6, pallidin): acts upstream of or within, IMP PMID:12485443
- Ccm2 (cerebral cavernous malformation 2): involved in, NAS PMID:17657516; IEA
- Cd2ap (CD2-associated protein): acts upstream of or within, IMP PMID:25968128
- Cysltr1 (cysteinyl leukotriene receptor 1): acts upstream of or within, IMP (occurs in aorta) PMID:18506003
- Kdr (kinase insert domain protein receptor): involved in, IMP PMID:7596435; IEA
- Krit1 (KRIT1, ankyrin repeat containing): involved in, NAS PMID:17657516
- Naglu (alpha-N-acetylglucosaminidase (Sanfilippo disease IIIB)): acts upstream of or within, IMP PMID:21408219
- Pdcd10 (programmed cell death 10): involved in, NAS PMID:17657516
- Slc40a1 (solute carrier family 40 (iron-regulated transporter), member 1): acts upstream of or within, IMP PMID:15342464

Genes annotated directly: involved in, IEA (4):
- Dll1 (delta like canonical Notch ligand 1)
- Dll4 (delta like canonical Notch ligand 4)
- Cd34 (CD34 antigen)
- Gja5 (gap junction protein, alpha 5)

Complexes and other annotated entities (1):
- CCM complex: involved in, NAS PMID:17657516

Further genes annotated to more specific terms (102):
- Stc1 (stanniocalcin 1)
- Sox17 (SRY (sex determining region Y)-box 17)
- Mesp1 (mesoderm posterior 1)
- Hoxa13 (homeobox A13)
- Tjp1 (tight junction protein 1)
- Nr2f2 (nuclear receptor subfamily 2, group F, member 2)
- Mir874 (microRNA 874)
- Clic4 (chloride intracellular channel 4)
- Icam1 (intercellular adhesion molecule 1)
- Edn1 (endothelin 1)
- Hoxb5 (homeobox B5)
- Gpx1 (glutathione peroxidase 1)
- Prox1 (prospero homeobox 1)
- Msn (moesin)
- Rdx (radixin)
- Stard13 (StAR related lipid transfer domain containing 13)
- Ptprs (protein tyrosine phosphatase receptor type S)
- Cldn1 (claudin 1)
- Ezr (ezrin)
- Hey2 (hairy/enhancer-of-split related with YRPW motif 2)
- Cul3 (cullin 3)
- Sox18 (SRY (sex determining region Y)-box 18)
- Afdn (afadin, adherens junction formation factor)
- Col18a1 (collagen, type XVIII, alpha 1)
- Prox2 (prospero homeobox 2)
- Pbrm1 (polybromo 1)
- Notch1 (notch 1)
- Myadm (myeloid-associated differentiation marker)
- Flvcr2 (feline leukemia virus subgroup C cellular receptor 2)
- Vezf1 (vascular endothelial zinc finger 1)
- Rap1a (Rap1a member of RAS oncogene family)
- Bmpr2 (bone morphogenetic protein receptor type 2)
- Nos3 (nitric oxide synthase 3, endothelial cell)
- Acvrl1 (activin A receptor, type II-like 1)
- Arhgef26 (Rho guanine nucleotide exchange factor 26)
- Agt (angiotensinogen)
- Fzd4 (frizzled class receptor 4)
- Rhob (ras homolog family member B)
- Lipa (lipase A, lysosomal acid type)
- Pecam1 (platelet/endothelial cell adhesion molecule 1)
- Tie1 (tyrosine kinase with immunoglobulin-like and EGF-like domains 1)
- Foxp3 (forkhead box P3)
- Rhoa (ras homolog family member A)
- F11r (F11 receptor)
- Ehf (ets homologous factor)
- Abcb1b (ATP-binding cassette, sub-family B member 1B)
- Fbn1 (fibrillin 1)
- Rapgef2 (Rap guanine nucleotide exchange factor (GEF) 2)
- Nrg1 (neuregulin 1)
- Notch4 (notch 4)
- Fstl1 (follistatin-like 1)
- Acvr1 (activin A receptor, type 1)
- Heg1 (heart development protein with EGF-like domains 1)
- Marveld2 (MARVEL (membrane-associating) domain containing 2)
- Dmd (dystrophin, muscular dystrophy)
- Rapgef1 (Rap guanine nucleotide exchange factor (GEF) 1)
- Met (met proto-oncogene, receptor tyrosine kinase)
- Tjp3 (tight junction protein 3)
- Spry1 (sprouty RTK signaling antagonist 1)
- Acvr2b (activin receptor IIB)
- Magi1 (membrane associated guanylate kinase, WW and PDZ domain containing 1)
- Tmem100 (transmembrane protein 100)
- Csnk2b (casein kinase 2, beta polypeptide)
- Tnmd (tenomodulin)
- Hpse (heparanase)
- Cldn3 (claudin 3)
- Id1 (inhibitor of DNA binding 1, HLH protein)
- Kdm6b (KDM1 lysine (K)-specific demethylase 6B)
- Pde4d (phosphodiesterase 4D, cAMP specific)
- F2rl1 (F2R like trypsin receptor 1)
- Cnmd (chondromodulin)
- Hey1 (hairy/enhancer-of-split related with YRPW motif 1)
- Hapln2 (hyaluronan and proteoglycan link protein 2)
- Sptbn4 (spectrin beta, non-erythrocytic 4)
- Dsp (desmoplakin)
- S1pr1 (sphingosine-1-phosphate receptor 1)
- Ednra (endothelin receptor type A)
- Pdgfb (platelet derived growth factor subunit B)
- Ndp (Norrie disease (pseudoglioma) (human))
- Rap1b (RAS related protein 1b)
- Ppp1r16b (protein phosphatase 1, regulatory subunit 16B)
- Fasn (fatty acid synthase)
- Ubiad1 (UbiA prenyltransferase domain containing 1)
- Ift88 (intraflagellar transport 88)
- Plod3 (procollagen-lysine, 2-oxoglutarate 5-dioxygenase 3)
- Bsg (basigin)
- Amotl2 (angiomotin-like 2)
- Ctnnb1 (catenin beta 1)
- Robo4 (roundabout guidance receptor 4)
- Cdh5 (cadherin 5)
- Pdpn (podoplanin)
- Tjp2 (tight junction protein 2)
- Smad4 (SMAD family member 4)
- Pde2a (phosphodiesterase 2A, cGMP-stimulated)
- Foxc2 (forkhead box C2)
- Rapgef3 (Rap guanine nucleotide exchange factor (GEF) 3)
- Myd88 (myeloid differentiation primary response gene 88)
- Kctd10 (potassium channel tetramerisation domain containing 10)
- Prok2 (prokineticin 2)
- Rap2c (RAP2C, member of RAS oncogene family)
- Cxcr4 (C-X-C motif chemokine receptor 4)
- Rbpj (recombination signal binding protein for immunoglobulin kappa J region)
